Phenotype: Acute hepatic steatosis
Species: Homo sapiens
Database: Human Phenotype Ontology gene annotations
Description: An acute form of hepatic steatosis.
Identifier: HP:0006573
Synonyms: Acute fatty liver
Parent terms: is a Hepatic steatosis

Genes with this phenotype in their diseases (2):
- CYP7A1 (cytochrome P450 family 7 subfamily A member 1): Hypercholesterolemia due to cholesterol 7alpha-hydroxylase deficiency (ORPHA:209902, very frequent)
- MCCC1 (methylcrotonyl-CoA carboxylase subunit 1): 3-methylcrotonyl-CoA carboxylase 1 deficiency (OMIM:210200)
